# Fenestrated vascular endothelia, Neurohypophysis

Organism: Mus musculus
Source: singleCellBase
Tissue: Neurohypophysis

Markers, PMID 31915267 (3):
Emcn, Flt1, Plvap

Markers, PMID 31915267 (3):
Emcn, Plvap, Flt1

Papers: Single-Cell Molecular and Cellular Architecture of the Mouse Neurohypophysis
